TCELL PIIND CALCIUMDEFPTDOWN4X FESKE FIG6
Homo sapiens, SignatureDB (Staudt laboratory)

Genes (83):
- CRYBG1
- AREG
- ATF3
- BACH2
- BIRC3
- CAMK2D
- CCL20
- CCL3
- CCL4
- CD200
- CD24
- CD27
- CD40LG
- CD55
- CD72
- CD83
- CDK6
- CFLAR
- CSF1
- CTLA4
- AGO2
- ELL2
- ETV3
- FLT1
- FOS
- FOSB
- FOSL2
- GCA
- GEM
- GNAS
- GPR18
- GZMB
- IER3
- IL10
- IL18R1
- IL2
- IL21R
- IL4
- IL6ST
- CXCL8
- IRF4
- JUN
- KLF9
- LIF
- MAP3K8
- MAPK1
- MAPKAPK2
- MAPRE2
- MYC
- NAMPT
- NFKBIA
- NR4A2
- NR4A3
- NT5E
- P4HA1
- PELI1
- PGAM1
- PPP1R2
- PRNP
- PTGS2
- REL
- RFX1
- RGS2
- SIAH2
- SLA
- SLAMF1
- SMOX
- SOCS3
- SOD1
- SPDYE3
- SPI1
- SPP1
- STAT5A
- TFRC
- TNC
- TNF
- TNFAIP3
- TNFSF8
- TNFSF9
- TRAF5
- TRIP10
- XCL1
- ZBED2
